# Regurgitation

Organism: Homo sapiens
Source: DisGeNET, all sources
Class: Sign or Symptom

Score below 0.1, mostly text-mined (66):
FBN1, VWF, ACTB, ADRB2, GRK2, STS, ATP12A, ATP4A, AVP, AZU1, CAD, CKB, CLDN7, CTNNB1, CYP11B2, GADD45A, SEPTIN1, ESR1, FOXD1, GALNT1, HDLBP, HLA-C, HLA-DRB1, TLX2, IGF1,
LDHA, MAP6, NR3C2, MMP3, MYH7, TNFRSF11B, PECAM1, ABCB4, PITX1, PLTP, PVR, REN, RHD, SCD, SLN, SMN1, SMN2, TRIM21, TGFBR2, TNF, SLBP, CLDN1, FRY, STAM2, FSTL1,
HEY2, SMUG1, HTRA2, LMCD1, HEBP1, GER, WDR20, RBM45, MPLKIP, GLIS1, COPD, MIR92A1, MIR148B, MIR409, POTEF, C20orf181

UMLS: C2004489
